Organism: Homo sapiens
Source: ChEA3 tissue library, ovary
Content: genes co-expressed with the factor in samples of this tissue

Co-expressed genes (300):
RPP14, TCTN1, C4orf36, FTO, ZNF713, ORC4, MTMR12, SULT1B1, GBP1P1, ZNF397, CHMP3, TRIM22, MTRFR, GDPGP1, NCALD, HTN3, KCNJ3, MLLT3, MARCKSL1P2, MPHOSPH9, MORC4, LPAR4, GYG2P1, PCDHB1, ZNF141,
PLEKHA3, SLC25A48, APOBEC3C, ZNF70, CROCCP3, GPM6A, ZC3H11D, ATAD3C, TMEM45A, PGBD4, TMEM212, ZNF302, SLC18A1, CACNA1A, EFHD2, SSTR2, ZPR1, ZNF284, PRR19, ZNF549, MORN3, SLC24A4, DDX25, LRRC69, KPNA5,
ZSCAN12, RP1-296G17.3, WDPCP, SCD5, RP11-38O23.4, MECOM, DPY19L2P2, ZNF766, NDUFV3, ZNF670-ZNF695, KCNJ2, MDM4, PTPN18, SBK1, NANOG, HEPACAM, DSC2, LRRC37A, GSG1, DR1, OAZ1, RP11-597D13.7, GEMIN6, AC110926.4, LMOD3,
SLITRK5, NPFFR1, CFLAR, MAP3K6, ZNF844, SLC4A1, ZNF554, TAS2R30, RP11-354K4.1, RP11-10O17.1, RPL32P3, ZNF66, CCT3, ZBTB8A, ATG7, CFAP54, MX2, PAQR7, AL354828.1, CSNK1A1, CSNK1E, RPSAP48, CNOT2, SLC5A9, PLA2G4C,
PTCH2, PDCD6IPP2, DRC11, CFAP97D1, RSKR, COL28A1, ZNF101, SLC35E3, MTCO1P55, LGMNP1, CACNA1D, NEUROD1, CD300E, PCBD2, SLC71A3P, POLR3D, INO80C, LRTOMT, TLCD3B, ZSCAN5A, RBM47, CCR4, KNTC1, KLHL33, CCDC170,
PACRGL, TMEM213, MTCO1P1, SPRYD4, ZNF321P, RAD51D, ZDHHC15, RP11-709A23.2, RP11-339B9.1, SHOX, ZNF26, GLIPR1L2, CCDC90B, CTD-2049O17.1, KLLN, SCGB3A2, CARD6, ZNF329, LST1, FAM221A, COX7B, ASPA, CR1, ZNF483, CTD-2369P2.10,
OR7E94P, NADK2, GABRA3, HYCC2, C3, TMEM78, SCN2B, LRRC2, LTBP2, PCDHGA6, CEP350, ZNF891, MAGI2, TPTEP1, RP11-307A17.2, TMEM182, KB-1980E6.2, USP8, MAN1C1, LA16C-431H6.6, CA5A, RP6-159A1.2, BCL6, CYSLTR1, RP11-169L17.3,
ZNF688, AL023806.1, ALG11, DZANK1, CKAP2L, CTB-134H23.3, TMEM169, ZNF793, CYP3A5, DROSHA, ZNF589, MRPL28, CD163, SHISA9, GFI1B, AC008686.1, KCNB1, GPR137C, RPL14P1, RND1, BTBD7P1, AC019109.1, DCAF5, FRK, USE1,
PKNOX2, GRM6, ZNF273, XXBAC-BPG181M17.5, FNBP4, WFDC8, ADAM32, KAT7, RP11-566K19.12, HYKK, RP11-44M6.3, VPS33A, PLXDC1, CACNG8, ZNF587, ETFBKMT, TRIM72, TBR1, EIF3EP2, ZNF347, ADGRD2, SNX20, VWA5B1, ZNF99, RPS6P20,
SUMO4, GTF2IP8, HLA-V, KIR3DX1, PLA2G6, CNOT10, DPPA4, LRRC57, TCF21, CRYBB2P1, EIF3K, ART3, XKR9, NEDD4, SLC9A4, USP33, HEMK1, SPDYA, ARHGEF15, SAG, GPR157, GPANK1, ST8SIA1, CLEC7A, LDHAL6CP,
PPP4R3C, PCNX2, ABCC9, MMP12, APOBEC3D, ASB18, RILPL2, FLI1, ALG14, LYPD5, MS4A10, MRM3P2, CCL16, MGC2752, CASP8, STAG3L5P, TBC1D8B, CLN5, CTC-539A10.7, THSD7A, FES, SEC14L6, BCL7B, RASAL1, NUGGC,
ADCY2, CELF4, FUT2, TBCK, NSRP1, RP1-261D10.1, PDXDC2P, AC111200.2, P2RX7, RIPPLY3, ZSCAN22, TUT7, ABR, PTPN6, ABHD18, ATXN3, RP13-210D15.8, ADAMTSL3, SFT2D3, FSIP2, ZNF674, RP4-809F18.1, NPIPB4, ADGRB1, HMGB1P8

Transcription factor: ZNF726 (zinc finger protein 726)
